Organism: Mus musculus
Source: Mouse Genome Informatics, Mammalian Phenotype annotations of single-gene genotypes

Genes whose perturbation gives this phenotype (10):
- Smad4 (SMAD family member 4): Smad4<tm1Cxd>/Smad4<tm1Cxd> PMID:9520423
- Borcs6 (BLOC-1 related complex subunit 6): Borcs6<tm1.1(KOMP)Vlcg>/Borcs6<tm1.1(KOMP)Vlcg> PMID:35726782
- t (t-complex): t<w73>/t<w73> PMID:1003077
- Gtf2i (general transcription factor II I): Gtf2i<tm1Vcam>/Gtf2i<tm1Vcam> PMID:20403157
- Wee1 (WEE 1 homolog 1 (S. pombe)): Wee1<tm1.1Cxd>/Wee1<tm1.1Cxd> PMID:16810330
- Tpt1 (tumor protein, translationally-controlled 1): Tpt1<tm1.1Yen>/Tpt1<tm1.1Yen> PMID:17475776
- Elof1 (ELF1 homolog, elongation factor 1): Elof1<tm1.1(KOMP)Vlcg>/Elof1<tm1.1(KOMP)Vlcg> PMID:31276560
- Foxd3 (forkhead box D3): Foxd3<tm1Lby>/Foxd3<tm1Lby> PMID:12381664
- Bmpr1a (bone morphogenetic protein receptor, type 1A): Bmpr1a<tm1Bhr>/Bmpr1a<tm1Bhr> PMID:8543149
- Dido1 (death inducer-obliterator 1): Dido1<tm2Cmar>/Dido1<tm2Cmar> PMID:21660050

Phenotype: decreased embryonic epiblast cell proliferation
reduction in the expansion rate of the embryonic epiblast cells by cell division
Identifier: MP:0011192
Synonyms: reduced epiblast cell proliferation
Parent terms: is a decreased cell proliferation; is a abnormal embryonic epiblast morphology
